# PD231179

Organism: Homo sapiens
Source: Probes & Drugs

Targets (6):
- MAPT (microtubule associated protein tau): biochemical pActivity 4.75
- NPC1 (NPC intracellular cholesterol transporter 1): biochemical pActivity 5.7
- RAB9A (RAB9A, member RAS oncogene family): biochemical pActivity 5.65
- PHKA2 (phosphorylase kinase regulatory subunit alpha 2): biochemical pActivity 4.85
- SMN1 (survival of motor neuron 1, telomeric): biochemical pActivity 4.8
- TP53 (tumor protein p53): biochemical pActivity 4.95
